Organism: Homo sapiens
Source: Harmonizome dataset PFOCR Pathway Figure Associations 2023
Set type: pathway

Genes (11):
- IRF3 (interferon regulatory factor 3)
- TLR7 (toll like receptor 7)
- IRF7 (interferon regulatory factor 7)
- MAVS (mitochondrial antiviral signaling protein)
- TBK1 (TANK binding kinase 1)
- MYD88 (MYD88 innate immune signal transduction adaptor)
- TLR8 (toll like receptor 8)
- TRAF6 (TNF receptor associated factor 6)
- TLR3 (toll like receptor 3)
- IRAK4 (interleukin 1 receptor associated kinase 4)
- IRAK1 (interleukin 1 receptor associated kinase 1)

Gene set: PMC2860555__F1
Endosomal and cytoplasmic pathways for virus recognition and IFN production (Pathway Figure Optical Character Recognition, )
Study: PMC2860555
Link: https://pfocr.wikipathways.org/figures/PMC2860555__F1.html
